GO0001823 mesonephros development
Homo sapiens, miEAA, miRWalk GO mature

microRNAs (11):
hsa-let-7b-5p, hsa-miR-1-3p, hsa-miR-132-3p, hsa-miR-21-5p, hsa-miR-22-3p, hsa-miR-335-5p, hsa-miR-342-3p, hsa-miR-34a-5p, hsa-miR-423-5p, hsa-miR-92a-3p, hsa-miR-93-5p
